Organism: Homo sapiens
Source: Harmonizome dataset GO Molecular Function Annotations 2015
Set type: molecular function

Genes (10):
- ADCY1 (adenylate cyclase 1)
- ADCY10 (adenylate cyclase 10)
- ADCY2 (adenylate cyclase 2)
- ADCY3 (adenylate cyclase 3)
- ADCY4 (adenylate cyclase 4)
- ADCY5 (adenylate cyclase 5)
- ADCY6 (adenylate cyclase 6)
- ADCY7 (adenylate cyclase 7)
- ADCY8 (adenylate cyclase 8)
- ADCY9 (adenylate cyclase 9)

Gene list: adenylate cyclase activity
Catalysis of the reaction: ATP = 3',5'-cyclic AMP + diphosphate. (Gene Ontology, GO_0004016)
Link: http://amigo.geneontology.org/amigo/term/GO:0004016
